Choking Episodes
Homo sapiens, Harmonizome dataset DisGeNET Gene-Phenotype Associations

Link: https://www.disgenet.org/browser/0/1/0/C4280747
Set type: phenotype
Association: gene-phenotype associations curated from genetic association studies
Measurement: genetic association by data aggregation from genome-wide association and other genetic association studies

Genes (12):
- SNAP25 (synaptosome associated protein 25)
- AGRN (agrin)
- SYT2 (synaptotagmin 2)
- SLC18A3 (solute carrier family 18 member A3)
- VAMP1 (vesicle associated membrane protein 1)
- KCNC1 (potassium voltage-gated channel subfamily C member 1)
- SLC25A1 (solute carrier family 25 member 1)
- CACNA1A (calcium voltage-gated channel subunit alpha1 A)
- SLC5A7 (solute carrier family 5 member 7)
- CHAT (choline O-acetyltransferase)
- MYO9A (myosin IXA)
- COL13A1 (collagen type XIII alpha 1 chain)
